Organism: Homo sapiens
Source: Enrichr library huMAP
Set type: proteins that physically interact with the named protein or belong to its complex
Resource: http://proteincomplexes.org/

Genes (11):
- DAP3 (death associated protein 3)
- DDX21 (DExD-box helicase 21)
- DDX27 (DEAD-box helicase 27)
- DHX30 (DExH-box helicase 30)
- EBNA1BP2 (EBNA1 binding protein 2)
- MRPS21 (mitochondrial ribosomal protein S21)
- MRPS33 (mitochondrial ribosomal protein S33)
- MRPS35 (mitochondrial ribosomal protein S35)
- MRPS7 (mitochondrial ribosomal protein S7)
- MYBBP1A (MYB binding protein 1a)
- RBM28 (RNA binding motif protein 28)

Gene list: MRPS22
